microRNA set: ventricular system development (GO:0021591)
Species: Homo sapiens
Database: miEAA, GO Annotations indirect mature

microRNAs (31):
- hsa-miR-1-3p
- hsa-miR-10a-5p
- hsa-miR-10b-5p
- hsa-miR-122-5p
- hsa-miR-1226-3p
- hsa-miR-148a-5p
- hsa-miR-149-5p
- hsa-miR-155-5p
- hsa-miR-16-5p
- hsa-miR-192-5p
- hsa-miR-19a-3p
- hsa-miR-19b-3p
- hsa-miR-205-5p
- hsa-miR-215-5p
- hsa-miR-29b-2-5p
- hsa-miR-335-3p
- hsa-miR-335-5p
- hsa-miR-339-5p
- hsa-miR-3620-3p
- hsa-miR-373-3p
- hsa-miR-375-3p
- hsa-miR-3942-3p
- hsa-miR-4720-5p
- hsa-miR-5002-5p
- hsa-miR-615-3p
- hsa-miR-659-3p
- hsa-miR-6748-3p
- hsa-miR-7152-3p
- hsa-miR-8066
- hsa-miR-877-5p
- hsa-miR-93-3p
